LOC152217
Homo sapiens, miEAA, NPInter mature

microRNAs (10):
- hsa-miR-1271-3p
- hsa-miR-139-3p
- hsa-miR-182-3p
- hsa-miR-296-3p
- hsa-miR-342-3p
- hsa-miR-370-3p
- hsa-miR-377-3p
- hsa-miR-582-3p
- hsa-miR-6893-3p
- hsa-miR-96-5p
